Kinase: ICK (ciliogenesis associated kinase 1)
Species: Homo sapiens
Database: KEA3, ARCHS4.coexp library
Content: genes co-expressed with the kinase across public RNA-seq samples

Co-expressed genes (300):
ABHD2, ABI2, ABRAXAS1, ACACA, ACBD3, ADAM12, ADGRG6, ADGRL3, AFDN, AFF1, AFF4, AGAP1, AIDA, AMACR, AMOTL1, ANK3, ANKRD17, ANKRD50, APBB2, ARCN1, ARHGAP21, ARHGAP32, ARHGAP35, ARHGAP5, ARHGEF12,
ASXL3, ATP11B, ATP8B1, ATP9A, BLTP2, BMPR2, BPNT2, BRPF3, CAMSAP2, CANX, CAPRIN1, CASK, CCDC6, CCNG2, CCNI, CD2AP, CDC42BPB, CDC50CP, CDK19, CEP170, CERS6, CHD6, CLASP1, CLASP2, CLCN3,
CLIP1, CLTC, CMTM4, COBLL1, CRIM1, CRMP1, CSH1, CSHL1, CTNNA1, CTNNB1, CTNND1, CYP11A1, CYP19A1, CYTH3, DDX6, DICER1, DLG1, DLG5, DMXL1, DNAJC13, DOCK1, DOCK9, DST, DVL3, DYNC1H1,
DYNC1I2, DYNC1LI2, EHF, EIF4EBP2, EIF4G2, ELK4, ENAH, ENDOU, ERBB3, ERBIN, EXOC5, EXOC6B, FAT1, FEM1B, FMNL2, FNBP1L, FOLH1, FOXA1, FRMD6, FRS2, FRYL, GDAP1L1, GH2, GNG12, GOLGB1,
GOLM1, GOPC, GRB10, GRHL2, GSK3B, GSTA4, GTF2I, GULP1, HDLBP, HECTD1, HSD3B1, HUWE1, IL6ST, IPO7, KCTD10P1, KCTD3, KDM5B, KIAA1671, KIDINS220, KIF13A, KIF5B, LAMC1, LCOR, LGR4, LIFR,
LNPEP, LPP, LRP6, MACF1, MAGI3, MANEA, MAOA, MAP1B, MAP2, MAP4K4, MAP6, MAPK8, MBNL3, MED13, METTL21C, MGAT5, MIA3, MIB1, MME, MPDZ, MRPS36P3, MSI2, MTCL2, MTFR1, MTMR4,
MYO6, NAV1, NBR1, NCAM1, NCKAP1, NCOA2, NECTIN3, NEDD4L, NEK7, NET1, NF1, NFIX, NIN, NREP, NSD1, NUCKS1, NUFIP2, OR2G1P, OR51E2, PAFAH1B1, PAK2, PANK3, PAPOLA, PAPPA, PAPPA2,
PBRM1, PBX1, PCYOX1, PGAP1, PIK3C2A, PIK3R3, PLEKHA6, PPFIA2, PPFIBP1, PPP1CC, PSG1, PSG11, PSG3, PSG4, PSG5, PSG6, PSG8, PSG9, PTK2, PTPN11, PTPN21, PTPRF, PTPRG, PTPRK, QKI,
QSER1, RAB6A, RAD21, RAD23B, RASA1, RBFOX2, ROBO1, ROCK2, RPL7L1, RSBN1, SASH1, SCAF8, SCARB2, SEC63, SECISBP2L, SEPTIN11, SERTAD4, SESN3, SETD7, SH3BP4, SH3D19, SHROOM3, SHTN1, SLAIN1, SLC12A2,
SLC22A23, SLC35E2B, SLC38A1, SMIM14, SOX11, SOX4, SP3, SPAG9, SPIN1, SPRED1, SPTBN1, STEAP2, STRN, STS, SVEP1, TAB3, TACC2, TANC1, TAOK1, TAS2R19, TBX3, TC2N, TCAF1, TCF4, TEAD1,
TEAD3, TFAP2C, THSD7A, TJP1, TM9SF3, TMEM131, TMEM181, TMTC2, TNKS, TNPO1, TOP2B, TRAM2, TRIM2, TRIM33, TRIP12, TRPV6, TTC3, TUBA1A, TULP4, TWF1, UBL3, UBN2, UBR5, UHMK1, USP34,
USP54, UTRN, VEZF1, VIRMA, WASL, WDFY3, WNK3, YES1, ZBTB10, ZBTB11, ZBTB37, ZC2HC1A, ZC3H11A, ZDHHC20, ZFP91, ZKSCAN1, ZMYND11, ZNF117, ZNF222, ZNF532, ZNF608, ZNF664, ZNF704, ZNF91, ZSWIM5P2
